RHOBTB3 (Homo sapiens): relations recorded in curated interaction databases

RHOBTB3 interacts with ADAM11 (BioGRID) [PMID 33961781]; ARF5 (IntAct/BioGRID) [PMID 28514442, 33961781]; ATF2 (BIND) [PMID 15546613]; ATG7 (BioGRID) [PMID 33961781]; BHLHE40 (IntAct/BioGRID) [PMID 25416956, 31515488, 32296183]; BSG (BioGRID) [PMID 33961781]; CA6 (BioGRID) [PMID 33961781]; CCNB1 (BioGRID) [PMID 24145166]; CCNE1 (BioGRID) [PMID 24145166]; CD3D (BioGRID) [PMID 33961781]; CD83 (IntAct/BioGRID) [PMID 28514442, 33961781]; CDC6 (BIND) [PMID 16109380]; CEP97 (BioGRID) [PMID 30404837]; CLEC2D (BioGRID) [PMID 33961781]; CSNK2A1 (BIND) [PMID 15893730]; CSNK2B (BIND) [PMID 15893730]; CTDP1 (BIND) [PMID 15893730]; CUL3 (IntAct/BioGRID) [PMID 18835386, 21145461, 24145166, 28514442, 30190310, 33961781 and 1 more]; CX3CL1 (BioGRID) [PMID 33961781]; DGCR2 (BioGRID) [PMID 33961781]; DNAJA2 (BioGRID) [PMID 33961781]; DR1 (BIND) [PMID 15893730]; DRAP1 (BIND) [PMID 15893730]; E2F1 (BIND) [PMID 15706352]; E2F2 (BIND) [PMID 15706352].
RHOBTB3 interacts with E2F3 (BIND) [PMID 15706352]; E2F4 (BIND) [PMID 11799067, 15525513, 15706352, 15782160]; EEF1AKMT3 (BioGRID) [PMID 33961781]; EFHC2 (IntAct/BioGRID) [PMID 32296183]; EFNA2 (BioGRID) [PMID 33961781]; EGLN1 (BioGRID) [PMID 26215701]; ERCC3 (BIND) [PMID 15893730]; FAS (IntAct/BioGRID) [PMID 26186194, 28514442, 33961781]; FOXM1 (BIND) [PMID 15654331]; FURIN (BioGRID) [PMID 33961781]; GALNT6 (BioGRID) [PMID 33961781]; GP5 (BioGRID) [PMID 33961781]; GPR182 (BioGRID) [PMID 33961781]; GTF2F1 (BIND) [PMID 15893730]; HAVCR2 (IntAct/BioGRID) [PMID 28514442, 33961781]; HCST (BioGRID) [PMID 33961781]; HGS (BioGRID) [PMID 19019082]; HIF1A (BioGRID) [PMID 26215701]; HLA-C (BioGRID) [PMID 33961781]; HSP90AA1 (BioGRID) [PMID 26215701]; HTR7 (BioGRID) [PMID 22245496]; IGDCC4 (BioGRID) [PMID 33961781]; IHO1 (IntAct/BioGRID) [PMID 32296183]; IL17RB (IntAct/BioGRID) [PMID 28514442]; IL1R2 (IntAct/BioGRID) [PMID 28514442, 33961781].
RHOBTB3 interacts with IL2RA (BioGRID) [PMID 33961781]; IL4R (IntAct/BioGRID) [PMID 28514442, 33961781]; ILVBL (BioGRID) [PMID 33961781]; ISLR (IntAct/BioGRID) [PMID 26186194, 28514442, 33961781]; JPH3 (IntAct) [PMID 32814053]; JUN (BIND) [PMID 15546613]; KCNE3 (BioGRID) [PMID 33961781]; KCNE4 (BioGRID) [PMID 33961781]; KDM5A (BIND) [PMID 15949438]; KIR2DL4 (BioGRID) [PMID 33961781]; KIR2DS2 (IntAct/BioGRID) [PMID 26186194, 28514442, 33961781]; KLK15 (BioGRID) [PMID 33961781]; KLK5 (BioGRID) [PMID 33961781]; KLRC1 (BioGRID) [PMID 33961781]; KLRD1 (BioGRID) [PMID 33961781]; L3MBTL3 (IntAct/BioGRID) [PMID 32296183]; LAMP3 (BioGRID) [PMID 33961781]; LDLRAD1 (BioGRID) [PMID 33961781]; LIMD1 (BioGRID) [PMID 26215701]; LRRC25 (BioGRID) [PMID 33961781]; MCM5 (BIND) [PMID 16109380]; MED23 (BIND) [PMID 15893730]; MYC (BIND) [PMID 15944709]; NRG1 (IntAct/BioGRID) [PMID 26186194, 28514442, 33961781]; NTRK1 (BioGRID) [PMID 25921289].
RHOBTB3 interacts with NUP210 (IntAct/BioGRID) [PMID 28514442]; OBI1 (IntAct) [PMID 31413325]; OPALIN (BioGRID) [PMID 33961781]; ORC1 (BIND) [PMID 16109380]; ORC2 (BIND) [PMID 16109380]; ORC4 (BIND) [PMID 16109380]; PBK (IntAct/BioGRID) [PMID 28514442, 33961781]; PCDHB3 (BioGRID) [PMID 33961781]; PCYOX1 (IntAct/BioGRID) [PMID 28514442, 33961781]; PIGH (BioGRID) [PMID 33961781]; PLAGL2 (IntAct/BioGRID) [PMID 32296183]; PLIN3 (IntAct/BioGRID) [PMID 19490898]; POLR2A (BIND) [PMID 15899964]; POLR2D (BIND) [PMID 15893730]; RAB9A (BioGRID) [PMID 19490898]; RAB9B (IntAct) [PMID 19490898]; RABGGTB (IntAct/BioGRID) [PMID 26186194, 28514442, 33961781]; RAMP3 (BioGRID) [PMID 33961781]; RB1 (BIND) [PMID 15949438]; RBL2 (BIND) [PMID 15525513, 15949438]; RBPMS (IntAct/BioGRID) [PMID 25416956, 31515488]; RBX1 (BioGRID) [PMID 24145166]; RELT (BioGRID) [PMID 33961781]; RHOBTB1 (BIND) [PMID 15949438]; RHOBTB2 (BioGRID) [PMID 18835386].
RHOBTB3 interacts with RHOC (BioGRID) [PMID 31871319]; RIPPLY3 (IntAct) [PMID 35914814]; RTN4R (BioGRID) [PMID 33961781]; SSR2 (BioGRID) [PMID 33961781]; STAT5A (BIND) [PMID 15735688]; SUB1 (BIND) [PMID 15893730]; TAF1 (BIND) [PMID 15899964]; TBP (BIND) [PMID 15893730]; TBX15 (IntAct/BioGRID) [PMID 32296183]; THTPA (BioGRID) [PMID 33961781]; TIGIT (BioGRID) [PMID 33961781]; TMEM130 (BioGRID) [PMID 33961781]; TMEM9 (BioGRID) [PMID 33961781]; TNFRSF9 (BioGRID) [PMID 33961781]; TNFSF8 (BioGRID) [PMID 33961781]; TRIM25 (BioGRID) [PMID 29117863]; TRIM66 (BioGRID) [PMID 31753913]; TSPAN31 (BioGRID) [PMID 33961781]; UBXN11 (IntAct/BioGRID) [PMID 25416956, 31515488]; USP54 (IntAct/BioGRID) [PMID 32296183]; VHL (BioGRID) [PMID 26215701]; VIPR1 (BioGRID) [PMID 33961781]; ZP2 (BioGRID) [PMID 33961781]; ZRANB1 (IntAct/BioGRID) [PMID 32296183, 35944360].